Set: MP:0000774 decreased brain size
Species: Mus musculus
Database: Enrichr library MGI Mammalian Phenotype 2017
Set type: genes associated with a phenotype

Genes (103):
- Ahi1 (Abelson helper integration site 1)
- Aifm1 (apoptosis-inducing factor, mitochondrion-associated 1)
- Akt3 (Akt serine/threonine kinase 3)
- Hap1 (huntingtin-associated protein 1)
- Arhgap33 (Rho GTPase activating protein 33)
- Arx (aristaless related homeobox)
- Asns (asparagine synthetase)
- Aspm (abnormal spindle microtubule assembly)
- Atf2 (activating transcription factor 2)
- Atxn7 (ataxin 7)
- Bdnf (brain derived neurotrophic factor)
- Bhlhe22 (basic helix-loop-helix family, member e22)
- Cav1 (caveolin 1, caveolae protein)
- Ccdc88a (coiled coil domain containing 88A)
- Cdk5rap2 (CDK5 regulatory subunit associated protein 2)
- Clcn3 (chloride channel, voltage-sensitive 3)
- Clp1 (CLP1, cleavage and polyadenylation factor I subunit)
- Dagla (diacylglycerol lipase, alpha)
- Dhcr7 (7-dehydrocholesterol reductase)
- Disc1 (disrupted in schizophrenia 1)
- Drd1 (dopamine receptor D1)
- Dst (dystonin)
- Dyrk1a (dual-specificity tyrosine phosphorylation regulated kinase 1a)
- Egfr (epidermal growth factor receptor)
- Eif4e2 (eukaryotic translation initiation factor 4E member 2)
- Eif4h (eukaryotic translation initiation factor 4H)
- Esr2 (estrogen receptor 2 (beta))
- Fbxo45 (F-box protein 45)
- Fgfr2 (fibroblast growth factor receptor 2)
- Foxp2 (forkhead box P2)
- Frs2 (fibroblast growth factor receptor substrate 2)
- Gcm2 (glial cells missing homolog 2)
- Gnb1 (guanine nucleotide binding protein (G protein), beta 1)
- Gnptab (N-acetylglucosamine-1-phosphate transferase, alpha and beta subunits)
- Gpt2 (glutamic pyruvate transaminase (alanine aminotransferase) 2)
- Grhl2 (grainyhead like transcription factor 2)
- Htt (huntingtin)
- Id4 (inhibitor of DNA binding 4)
- Igf2bp1 (insulin-like growth factor 2 mRNA binding protein 1)
- Itpr1 (inositol 1,4,5-trisphosphate receptor 1)
- Itsn1 (intersectin 1 (SH3 domain protein 1A))
- Kat6b (K(lysine) acetyltransferase 6B)
- Katnb1 (katanin p80 (WD40-containing) subunit B 1)
- Kidins220 (kinase D-interacting substrate 220)
- Kif14 (kinesin family member 14)
- Kif1b (kinesin family member 1B)
- Kif5c (kinesin family member 5C)
- Lamc1 (laminin, gamma 1)
- Lhcgr (luteinizing hormone/choriogonadotropin receptor)
- Lmnb1 (lamin B1)
- Lmnb2 (lamin B2)
- Lmx1a (LIM homeobox transcription factor 1 alpha)
- Magoh (mago homolog, exon junction complex core component)
- Mapk8ip3 (mitogen-activated protein kinase 8 interacting protein 3)
- Marcks (myristoylated alanine rich protein kinase C substrate)
- Marcksl1 (MARCKS-like 1)
- Mcoln1 (mucolipin 1)
- Mcph1 (microcephaly, primary autosomal recessive 1)
- Mecp2 (methyl CpG binding protein 2)
- Mir124a-1 (microRNA 124a-1)
- Atr (ataxia telangiectasia and Rad3 related)
- Ncam1 (neural cell adhesion molecule 1)
- Nde1 (nudE neurodevelopment protein 1)
- Nipbl (NIPBL cohesin loading factor)
- Nlgn3 (neuroligin 3)
- Npc1 (NPC intracellular cholesterol transporter 1)
- Nr2e1 (nuclear receptor subfamily 2, group E, member 1)
- Otc (ornithine transcarbamylase)
- Otp (orthopedia homeobox)
- Otx1 (orthodenticle homeobox 1)
- Patz1 (POZ (BTB) and AT hook containing zinc finger 1)
- Pcnt (pericentrin (kendrin))
- Pdcd6ip (programmed cell death 6 interacting protein)
- Pdpk1 (3-phosphoinositide dependent protein kinase 1)
- Pex2 (peroxisomal biogenesis factor 2)
- Phgdh (3-phosphoglycerate dehydrogenase)
- Ppard (peroxisome proliferator activator receptor delta)
- Ppp1r9b (protein phosphatase 1, regulatory subunit 9B)
- Ppt1 (palmitoyl-protein thioesterase 1)
- Prkab1 (protein kinase, AMP-activated, beta 1 non-catalytic subunit)
- Pthlh (parathyroid hormone-like peptide)
- Ptpn6 (protein tyrosine phosphatase, non-receptor type 6)
- Ptpn9 (protein tyrosine phosphatase, non-receptor type 9)
- Ptprs (protein tyrosine phosphatase receptor type S)
- Rere (arginine glutamic acid dipeptide (RE) repeats)
- Rnf112 (ring finger protein 112)
- Scn1a (sodium channel, voltage-gated, type I, alpha)
- Sema3a (sema domain, immunoglobulin domain (Ig), short basic domain, secreted, (semaphorin) 3A)
- Shh (sonic hedgehog signaling molecule)
- Smpd1 (sphingomyelin phosphodiesterase 1, acid lysosomal)
- Sox11 (SRY (sex determining region Y)-box 11)
- Sptb (spectrin beta, erythrocytic)
- Tbr1 (T-box brain transcription factor 1)
- Top2b (topoisomerase (DNA) II beta)
- Trim71 (tripartite motif-containing 71)
- Trp53 (transformation related protein 53)
- Ube3b (ubiquitin protein ligase E3B)
- Vcl (vinculin)
- Wasf1 (WASP family, member 1)
- Zfp24 (zinc finger protein 24)
- Zfp423 (zinc finger protein 423)
- Zfp521 (zinc finger protein 521)
- Zic2 (zinc finger protein of the cerebellum 2)
